Organism: Nakaseomyces glabratus CBS 138
Source: Gene Ontology annotations
Aspect: biological process
Evidence codes: IEA electronic annotation

Genes annotated directly (1):
- CAGL0J03696g: acts upstream of or within, IEA

GO term: positive regulation of heterochromatin formation
Any process that activates or increases the frequency, rate or extent of heterochromatin formation.
Identifier: GO:0031453
Synonyms: positive regulation of heterochromatin assembly; up regulation of heterochromatin formation; up-regulation of heterochromatin formation; upregulation of heterochromatin formation
Parent terms: is a regulation of heterochromatin formation; is a positive regulation of cellular component biogenesis; is a positive regulation of heterochromatin organization
Regulates: positively regulates heterochromatin formation
